Gene class: Pancreas - Exocrine glandular cells (cell type enriched in tissue)
Species: Homo sapiens
Database: Human Protein Atlas

Genes (34):
ABAT, AMHR2, AMY1A, AMY1B, AMY1C, AMY2A, AMY2B, AQP8, BACE1, CEL, CELA2A, CELA2B, CELA3A, CELA3B, CLPS, CPA1, CPA2, CPB1, CTRC, CTRL, EGF, ERP27, GPHA2, IGFBP2, KLK1,
LHB, NUCB2, PLA2G1B, PNLIP, PRSS1, RNASE1, SAXO3, SYCN, TEX11
